# TIGD6 (tigger transposable element derived 6)

Organism: Homo sapiens
Source: ChEA3 tissue library, endocrine glands
Content: genes co-expressed with the factor in samples of this tissue

Co-expressed genes (300):
GBA1 SCYL2 PEA15 ATP6V1H PIP4K2C LGALS8 GS1-124K5.12 POMZP3 OSTM1 SLC3A2 KYAT1 ABHD17B AC004985.12 CHRM4 FASTKD5 GLA DOHH ILRUN TUFT1 SLC35A2 LYPD1 CD164 ATP6V0D1 PPT1 SEC61A2
XKR6 ARL13B SDAD1P1 AP5Z1 HEXB MFSD1 SLC25A44 DMRTA1 TRPM7 ZNF35 LAMP1 MAP3K19 EIF5 UBQLN1 NEU1 TMBIM6 MXD1 ALKBH1 OVGP1 APC2 M6PR PPP2CA LIG4 SNX8 RSPH4A
BRAP ELF4 RP11-14I17.1 TBC1D22B AGFG1 LY96 RLF ARL8B TAF5 MICU1 WDR49 LSMEM1 PGAP6 ELOVL4 ADAM11 LINGO3 RP11-45M22.4 ZNF317 AKAP17BP PPRC1 RPL12P24 POU4F3 GLRB ZFYVE1 RP11-463D19.2
CLDN19 CTD-2410N18.5 PLD6 PI4K2A RP11-456P18.2 AL365181.1 CTNS PPP1R15A AC004951.5 GHC-602D8.2 KPNA4 FREY1 KDM5C BNIP1 TEX10 RAB7A ATP6V0E1 IP6K1 SACK1G BMI1 PRPS1P2 MARK2P17 ATXN1L ZSCAN20 ATF6
PUM1 CTSA CUL2 C1GALT1 SAMD8 LMTK2 TET3 SLC23A1 RRAGD ATG14 RNF114 YTHDF2 ATG3 NUDT17 AFTPH RP11-320L11.2 TAF2 LAMP2 SRP54 COX10 INTS2 QSOX2 ZFYVE26 MEP1B TAF9
RP11-361M10.3 VPS26C MAPRE1 DLX2 NFKBIB TAF4 MFAP3 NXT2 ATG4D FIRRM MEX3C ZNF322P1 TRHR ELL NPTN PISD SART3 SNX12 DPPA2P2 TSC1 YES1 SMG5 UVRAG ZNF878 IQCJ
CLTC NUFIP2 MED1 HNRNPK FBXO28 DUSP8 THOC6 REC114 TOR1B CCNT1 GALR2 PSMC4 ELK1 KIF24 CHUK CFAP20 SRFBP1 SHOC2 TAF9B DIP2B PPM1AP1 TMEM38B ADNP2 ARL5B PEPD
OR2L13 POU1F1 RP11-18B3.3 MIA SLC9A6 RFK EAF1 NUTM2E CH507-236L23.2 CH507-338C24.2 SGPP1 STAC PIP4P1 RASAL2 TCF24 TFAP2E WASHC5 GET3 RB1CC1 PDC ZNF324 RELB AKIRIN2 FAM168B CD300LB
TOP3A AMH UHMK1 RP11-417N10.3 ASXL2 PSMD8 CEP162 ZNF473 LZTFL1 DVL2 HNRNPC REM2 PLEKHF2 SNX32 ATP6V1C1 RP11-468O2.1 LRRC8E RNF185 ZNF670 PSEN1 GGN LATS2 SLC43A1 MCOLN1 PLAGL2
PIGCP1 ZNF281 TNPO2 RAB3GAP2 RAD18 POLR2K ODC1 RBM27 POU5F1P4 RP1-232L22__A.1 WDR26 GJC2 SLC7A5P2 RCHY1 UBXN7 SHLD3 NUP58 KCNS1 ZNF408 WWP2 DIAPH3 VPS41 GAPVD1 CLK3P2 CABLES2
SCML1 STK26 PANK3 CTD-2033A16.2 SPAG1 CWC22 MMGT1 FRAT2 PGBD1 LCORL CDK2 NUP153 RPL7AP65 YWHAG SLC6A8 WNT8B MAP7D2 SMAP1 DDX20 KCNE5 UBR4 LRRC66 RBBP5 DUSP3 TUT7
GPR176 AOC2 ATP6V1A CCDC17 ADCY10 ZBTB34 RCOR1 FAM135A GPR75 ZBTB21 SENP1 RP11-392O18.2 MOB1A VCPKMT PAK2 SBDSP1 IKZF5 OGFOD1P1 ZNF207 PPP2R2A RGS17P1 SLC49A4 SDCBP MBD1 AMDHD2
